Organism: Mus musculus
Source: miEAA, miRBase Seed family mature

microRNAs (1):
- mmu-miR-488-3p

microRNA set: UGAAAGG
